Organism: Homo sapiens
Source: DisGeNET, all sources
Class: Disease or Syndrome

Score 0.3 or more (1):
PRSS12

Score 0.1 to 0.3 (1):
CRBN

Score below 0.1, mostly text-mined (6):
BRCA2 NTHL1 WRN SNX27 GEN1 TCF4

Disease: MENTAL RETARDATION, AUTOSOMAL RECESSIVE 1
UMLS: C1855304
